Organism: Xenopus laevis
Source: Xenbase phenotype annotations

Genes whose perturbation gives this phenotype (2):
- sdc4.L (syndecan 4 L homeolog): morpholino injection PMID:27235146
- sdc4.S (syndecan 4 S homeolog): morpholino injection PMID:27235146

Phenotype: obsolete abnormally edematous alimentary system
Identifier: XPO:0115390
